# PMC8335898-12864 2021 7904 MOESM3 ESM.xlsx-up Fts Vs Fs-Unnamed 13

Organism: Homo sapiens
Source: Enrichr library Rummagene signatures
Set type: gene sets mined from supplementary tables of open-access papers
Resource: https://rummagene.com/

Labelled up (67):
ABCG2, ACLY, ADSS2, AKAP10, APTX, ATG4D, BCAR1, BRD2, CAMSAP2, CEP295, CFAP36, CFAP97, CFDP1, CHUK, CIRBP, CNPY3, COPS5, DDX3Y, DUSP1, DYNLL1, EIF4G1, FOXO3, GAD2, GFPT1, GPANK1,
GSE1, HMGN2, INPPL1, JADE2, KAT6B, KMT2E, LRRC75A, MPG, MT-CYB, NABP2, NADK2, NCOA2, NR1H2, NTNG2, PAXBP1, PMEPA1, PPP4R3B, PRMT9, PRRC2C, PRRT2, PTBP3, PTK2, RAB1B, RAB1C, RAB29,
RAE1, RPSA, RPSA2, RXFP1, SGMS1, SMAD4, SON, SREBF2, TBCB, TGFBR1, TNK2, TRIM55, UBA1, USP7, WAPL, WNK1, ZBED6

Study: PMC8335898
